Organism: Mus musculus
Source: Alliance of Genome Resources disease annotations
Evidence codes: IEA electronic annotation

Associated genes (1):
- Hoxd13 (homeobox D13): implicated via orthology, IEA based on HOXD13 (Hsa)

Disease: brachydactyly type A4
A brachydactyly characterized by autosomal dominant inheritance of hypoplastic middle phalanges, brachymesophalangy affecting mainly the 2nd and 5th digits and congenital talipes calcaneovalgus.
Identifier: DOID:0110967
Synonyms: BDA4; brachymesophalangy 2 and 5; brachymesophalangy II and V; temtamy type brachydactyly
Parent terms: is a brachydactyly
